protein localization to postsynapse
Mus musculus, Gene Ontology annotations

Any process in which a protein is transported to, and/or maintained at the postsynapse, the part of a synapse that is part of the post-synaptic cell.

Identifier: GO:0062237
Parent terms: is a protein localization to synapse
Child terms with annotated genes: protein localization to postsynaptic membrane (51)
Aspect: biological process
Evidence codes: ISO sequence orthology

Genes annotated directly (1):
- Zdhhc15 (zinc finger, DHHC domain containing 15): involved in, ISO

Further genes annotated to more specific terms (51):
- Adam22 (a disintegrin and metallopeptidase domain 22)
- C1ql2 (complement component 1, q subcomponent-like 2)
- C1ql3 (C1q-like 3)
- Cacng2 (calcium channel, voltage-dependent, gamma subunit 2)
- Cacng3 (calcium channel, voltage-dependent, gamma subunit 3)
- Cacng7 (calcium channel, voltage-dependent, gamma subunit 7)
- Clstn1 (calsyntenin 1)
- Cnih3 (cornichon family AMPA receptor auxiliary protein 3)
- Dlg1 (discs large MAGUK scaffold protein 1)
- Dlg2 (discs large MAGUK scaffold protein 2)
- Dlg3 (discs large MAGUK scaffold protein 3)
- Dlg4 (discs large MAGUK scaffold protein 4)
- Erbb2 (erb-b2 receptor tyrosine kinase 2)
- Erbb4 (erb-b2 receptor tyrosine kinase 4)
- Exoc4 (exocyst complex component 4)
- Git1 (GIT ArfGAP 1)
- Gnai1 (G protein subunit alpha i1)
- Gphn (gephyrin)
- Gpsm2 (G-protein signalling modulator 2 (AGS3-like, C. elegans))
- Grin1 (glutamate receptor, ionotropic, NMDA1 (zeta 1))
- Grin2a (glutamate receptor, ionotropic, NMDA2A (epsilon 1))
- Grin2c (glutamate receptor, ionotropic, NMDA2C (epsilon 3))
- Grip1 (glutamate receptor interacting protein 1)
- Grip2 (glutamate receptor interacting protein 2)
- Lgi1 (leucine-rich repeat LGI family, member 1)
- Lhfpl4 (lipoma HMGIC fusion partner-like protein 4)
- Lrrc7 (leucine rich repeat containing 7)
- Mapk10 (mitogen-activated protein kinase 10)
- Mylk (myosin, light polypeptide kinase)
- Neto1 (neuropilin (NRP) and tolloid (TLL)-like 1)
- Neto2 (neuropilin (NRP) and tolloid (TLL)-like 2)
- Nptx1 (neuronal pentraxin 1)
- Nptx2 (neuronal pentraxin 2)
- Nptxr (neuronal pentraxin receptor)
- Nrxn3 (neurexin III)
- Nsg1 (neuron specific gene family member 1)
- Olfm2 (olfactomedin 2)
- Rab11a (RAB11A, member RAS oncogene family)
- Rab8a (RAB8A, member RAS oncogene family)
- Rapsn (receptor-associated protein of the synapse)
- Sacm1l (SAC1 suppressor of actin mutations 1-like (yeast))
- Scrib (scribbled planar cell polarity)
- Snap23 (synaptosomal-associated protein 23)
- Snap47 (synaptosomal-associated protein, 47)
- Stx3 (syntaxin 3)
- Stx4a (syntaxin 4A (placental))
- Vamp2 (vesicle-associated membrane protein 2)
- Vamp4 (vesicle-associated membrane protein 4)
- Vps35 (VPS35 retromer complex component)
- Vwc2 (von Willebrand factor C domain containing 2)
- Zdhhc2 (zinc finger, DHHC domain containing 2)
